Set: autophagosome organization (GO:1905037)
Species: Saccharomyces cerevisiae
Database: YeastEnrichr library GO Biological Process 2018
Set type: genes annotated to a Gene Ontology biological process

Genes (28):
ATG8, VPS30, ATG3, ATG7, ATG17, SEC7, ATG18, SEC18, HSV2, ATG4, ATG16, YPT1, ATG12, ATG13, ATG9, ATG29, ATG41, HRR25, ATG21, ATG5, ATG2, VPS34, ATG27, SHP1, EMC6,
ATG11, TRS85, ATG1
